Organism: Arabidopsis thaliana
Source: Gene Ontology annotations
Aspect: cellular component
Evidence codes: IDA direct assay; IEA electronic annotation

Genes annotated directly (4):
- AT5G26110 (Protein kinase superfamily protein): part of, IDA PMID:38477398; IEA
- AT5G53045 (transcription factor): part of, IDA PMID:38477398
- AT4G34412: part of, IDA PMID:38477398
- AT4G22720 (Actin-like ATPase superfamily protein): part of, IDA PMID:38477398; IEA

GO term: EKC/KEOPS complex
A protein complex involved in t6A tRNA modification. For example, in Saccharomyces cerevisiae the complex contains Bud32p, Kae1p, Gon7p, Cgi121p, and Pcc1p.
Identifier: GO:0000408
Synonyms: endopeptidase-like kinase chromatin-associated protein complex; KEOPS/EKC complex; kinase, putative endopeptidase and other proteins of small size protein complex
Parent terms: is a transferase complex
